Organism: Canis lupus familiaris
Source: Gene Ontology annotations
Aspect: molecular function
Evidence codes: IBA biological aspect of ancestor; IEA electronic annotation

Genes annotated directly (2):
- TNNC1: enables, IEA
- TNNT1: enables, IBA; IEA

GO term: troponin T binding
Binding to troponin T, the tropomyosin-binding subunit of the troponin complex.
Identifier: GO:0031014
Parent terms: is a cytoskeletal protein binding
